Disease: renal hypomagnesemia 6
Species: Mus musculus
Database: Alliance of Genome Resources disease annotations
Description: A hypomagnesemia characterized by autosomal dominant inheritance of severely lowered serum magnesium levels without other electrolyte disturbances or abnormalities in urinary magnesium excretion that has material basis in heterozygous mutation in the CNNM2 gene on chromosome 10q24.
Identifier: DOID:0060884
Synonyms: HOMG6
Parent terms: is a primary hypomagnesemia; is a renal tubular transport disease
Evidence codes: IEA electronic annotation

Associated genes (1):
- Cnnm2 (cyclin M2): implicated via orthology, IEA based on CNNM2 (Hsa)
